Organism: Homo sapiens
Source: Rat Genome Database disease ontology annotations
Evidence codes: ISO sequence orthology

Genes annotated directly (1):
- SOS1 (SOS Ras/Rac guanine nucleotide exchange factor 1): ISO PMID:21041952

Disease: Atrial Septal Defect, Secundum Type
Identifier: DOID:9001891
Parent terms: is a atrial heart septal defect
